Basophilia
Homo sapiens, Harmonizome dataset DisGeNET Gene-Disease Associations

Link: https://www.disgenet.org/browser/0/1/0/C0702266
Set type: disease
Association: gene-disease associations curated from genetic association studies
Measurement: genetic association by data aggregation from genome-wide association and other genetic association studies

Genes (12):
ABL1, ACSL5, ACSL6, BCR, CALR, ETV6, GPT, IL4, INVS, LCN2, LMLN, TSLP
